Odontomachus monticola: curated Gene Ontology annotations
Source: UniProt-GOA
Evidence codes: EXP inferred from experiment; ISS sequence or structural similarity; TAS traceable author statement

extracellular region (cellular component, GO:0005576)
- A0A348G5V9 (U-poneritoxin(01)-Om3a): located in, EXP PMID:30658410; located in, EXP PMID:29027956
- A0A348G5V8 (U-poneritoxin(01)-Om2a): located in, EXP PMID:29027956
- A0A348G5W2 (U-poneritoxin(01)-Om6a): located in, EXP PMID:29027956
- A0A348G5W8 (Hyaluronidase OM): located in, TAS PMID:29027956
- A0A348G5W1 (U-poneritoxin(01)-Om5a): located in, EXP PMID:29027956
- A0A348G6I9 (U-poneritoxin(01)-Om4b): located in, EXP PMID:30658410
- A0A348G5W0 (U-poneritoxin(01)-Om4a): located in, EXP PMID:30658410; located in, EXP PMID:29027956
- A0A348G6I7 (U-poneritoxin(01)-Om1a): located in, EXP PMID:29027956

IgE binding (molecular function, GO:0019863)
- A0A348G5W8: enables, ISS

hyalurononglucosaminidase activity (molecular function, GO:0004415)
- A0A348G5W8: enables, ISS

venom-mediated disruption of extracellular matrix in another organism (biological process, GO:0044523)
- A0A348G5W8: involved in, ISS
